Organism: Homo sapiens
Source: Alliance of Genome Resources disease annotations
Evidence codes: IAGP association of genotype and phenotype

Associated genes (1):
- ATP11A (ATPase phospholipid transporting 11A): implicated, IAGP

Disease: autosomal dominant nonsyndromic deafness 84
An autosomal dominant nonsyndromic deafness characterized by bilateral, progressive sensorineural hearing loss with variable onset and audiogram shape that has material basis in heterozygous mutation in the ATP11A gene on chromosome 13q34.
Identifier: DOID:0070604
Synonyms: autosomal dominant deafness 84; DFNA84; HEARING LOSS, AUTOSOMAL DOMINANT 84
Parent terms: is a autosomal dominant nonsyndromic deafness
